# GOBP_SYNAPTIC_MEMBRANE_ADHESION

Organism: Homo sapiens
Source: MSigDB 2026.2.Hs, GO biological process

synaptic membrane adhesion

Members (34):
- CADM1 (cell adhesion molecule 1)
- CDH10 (cadherin 10)
- CDH6 (cadherin 6)
- CDH9 (cadherin 9)
- EFNA5 (ephrin A5)
- ELFN2 (extracellular leucine rich repeat and fibronectin type III domain containing 2)
- FLRT3 (fibronectin leucine rich transmembrane protein 3)
- GPC4 (glypican 4)
- IL1RAP (interleukin 1 receptor accessory protein)
- IL1RAPL1 (interleukin 1 receptor accessory protein like 1)
- ITGA3 (integrin subunit alpha 3)
- LRFN3 (leucine rich repeat and fibronectin type III domain containing 3)
- LRFN4 (leucine rich repeat and fibronectin type III domain containing 4)
- LRFN5 (leucine rich repeat and fibronectin type III domain containing 5)
- LRRC4 (leucine rich repeat containing 4)
- LRRC4B (leucine rich repeat containing 4B)
- LRRC4C (leucine rich repeat containing 4C)
- MDGA1 (MAM domain containing glycosylphosphatidylinositol anchor 1)
- NTNG1 (netrin G1)
- NTNG2 (netrin G2)
- PCDH17 (protocadherin 17)
- PCDH8 (protocadherin 8)
- PTPRD (protein tyrosine phosphatase receptor type D)
- PTPRF (protein tyrosine phosphatase receptor type F)
- PTPRS (protein tyrosine phosphatase receptor type S)
- SLITRK1 (SLIT and NTRK like family member 1)
- SLITRK2 (SLIT and NTRK like family member 2)
- SLITRK3 (SLIT and NTRK like family member 3)
- SLITRK5 (SLIT and NTRK like family member 5)
- SPARCL1 (SPARC like 1)
- TENM1 (teneurin transmembrane protein 1)
- TENM2 (teneurin transmembrane protein 2)
- TENM3 (teneurin transmembrane protein 3)
- TENM4 (teneurin transmembrane protein 4)

Exact source: GO:0099560
